# factor xii deficiency

Organism: Homo sapiens
Source: Harmonizome dataset DISEASES Text-mining Gene-Disease Association Evidence Scores
Set type: disease
Association: gene-disease associations from automated text-mining of biomedical literature
Measurement: association by text-mining

OMIM mapping confirmed by DO. [SN]. (Human Disease Ontology, DOID_2231)

Genes (24):
F12 F3 KLKB1 F11 F9 KNG1 PLG PROS1 F2 F8 VWF F7 F5 GP9 SERPINC1 OR10R2 PLAU PLAT SERPINF2 SERPINB6 SERPIND1 KLK1 ELP1 CD46
